# MP:0009586 increased platelet aggregation

Organism: Mus musculus
Source: Enrichr library MGI Mammalian Phenotype 2017
Set type: genes associated with a phenotype

Genes (9):
Adora2a, Gdf15, Gpx3, Pdlim1, Prkcq, Rgs18, Septin5, Svil, Vasp
